postsynaptic cytosol
Homo sapiens, Gene Ontology annotations

The region of the cytosol consisting of all cytosol that is part of the postsynapse.

Identifier: GO:0099524
Parent terms: is a cytosol; part of postsynapse
Aspect: cellular component
Evidence codes: IDA direct assay; IEA electronic annotation; IEP expression pattern; TAS traceable author statement

Genes annotated directly (5):
- GNAQ (G protein subunit alpha q): is active in, IDA PMID:27276689
- PIN1 (peptidylprolyl cis/trans isomerase, NIMA-interacting 1): is active in, IDA (part of glutamatergic synapse; part of cerebral cortex) PMID:28458925; IEP (part of glutamatergic synapse; part of cerebral cortex) PMID:28458925
- PRKCG (protein kinase C gamma): is active in, TAS (part of Purkinje cell) PMID:23115168; TAS PMID:23115168; IEA
- HTT (huntingtin): is active in, IDA (part of cerebral cortex) PMID:7748555
- PLCB3 (phospholipase C beta 3): is active in, IDA PMID:27276689; IEA

Genes annotated directly: is active in, IEA (22):
- PIAS3 (protein inhibitor of activated STAT 3)
- KIF5B (kinesin family member 5B)
- SUMO3 (small ubiquitin like modifier 3)
- FBXO45 (F-box protein 45)
- SENP5 (SUMO specific peptidase 5)
- SENP7 (SUMO specific peptidase 7)
- NEDD4 (NEDD4 E3 ubiquitin protein ligase)
- UBE3A (ubiquitin protein ligase E3A)
- FABP5 (fatty acid binding protein 5)
- BAIAP2 (BAR/IMD domain containing adaptor protein 2)
- CALB1 (calbindin 1)
- FUS (FUS DNA/RNA binding protein)
- CALM3 (calmodulin 3)
- KIF5A (kinesin family member 5A)
- KIF5C (kinesin family member 5C)
- SENP1 (SUMO specific peptidase 1)
- SYT1 (synaptotagmin 1)
- DAG1 (dystroglycan 1)
- HOMER1 (homer scaffold protein 1)
- PIAS1 (protein inhibitor of activated STAT 1)
- UBE2I (ubiquitin conjugating enzyme E2 I)
- PLCB1 (phospholipase C beta 1)
